PGM2 (Homo sapiens): relations recorded in curated interaction databases

PGM2 interacts with ABAT (BioGRID) [PMID 26344197, 35831314]; ACD (IntAct/BioGRID) [PMID 21044950]; AGR2 (BioGRID) [PMID 30575818]; AKR1C2 (BioGRID) [PMID 35831314]; ALDH4A1 (BioGRID) [PMID 26344197]; BAG3 (BioGRID) [PMID 23824909]; C11orf54 (BioGRID) [PMID 26344197]; CCR1 (BioGRID) [PMID 33961781]; CIT (BioGRID) [PMID 31586073]; COPS5 (BioGRID) [PMID 31950832]; ECH1 (BioGRID) [PMID 35831314]; ETFA (BioGRID) [PMID 35831314]; ETFB (BioGRID) [PMID 35831314]; GATD3 (BioGRID) [PMID 35831314]; GLTP (BioGRID) [PMID 35831314]; GOT1 (BioGRID) [PMID 33961781]; HMGCL (BioGRID) [PMID 35831314]; HSPB1 (IntAct/BioGRID) [PMID 25277244]; KIF20A (BioGRID) [PMID 31586073]; LRRK2 (IntAct) [PMID 31046837]; MAP1LC3B (BioGRID) [PMID 33545068]; MDH1 (BioGRID) [PMID 26344197]; MPST (BioGRID) [PMID 35831314]; NDUFV1 (BioGRID) [PMID 35831314]; NEK4 (IntAct/BioGRID) [PMID 25798074].
PGM2 interacts with NHLRC2 (BioGRID) [PMID 31594818]; NTRK1 (BioGRID) [PMID 25921289]; OR2A4 (BioGRID) [PMID 33961781]; PGM1 (BioGRID) [PMID 22939629, 26344197]; PLEKHA4 (BioGRID) [PMID 31091453]; POT1 (IntAct/BioGRID) [PMID 21044950]; PRKN (BioGRID) [PMID 35256949, 35509820]; SMAD4 (BioGRID) [PMID 31932471]; SOX2 (BioGRID) [PMID 34732716]; SPRTN (BioGRID) [PMID 33567341]; STX17 (BioGRID) [PMID 33961781]; TERF1 (IntAct/BioGRID) [PMID 21044950]; TINF2 (IntAct/BioGRID) [PMID 21044950]; TKT (BioGRID) [PMID 26344197]; TPI1 (BioGRID) [PMID 26344197]; TRAF3 (BioGRID) [PMID 34745083]; TRIM67 (BioGRID) [PMID 36215168]; VCP (BioGRID) [PMID 29540532, 35562734]; VIRMA (BioGRID) [PMID 29507755].